Therapeutic Target Database, clinical trial target

Drugs by highest clinical status
Phase 3: Talabostat (inhibitor)
Phase 1/2: BXCL701
Patented: Thiomorpholine derivative 1 (inhibitor); Thiomorpholine derivative 2 (inhibitor)
Investigative: 1G244 (inhibitor); PMID20684603C24dd (inhibitor)

Function: Dipeptidyl peptidase that cleaves off N-terminal dipeptides from proteins having a Pro or Ala residue at position 2.
EC number: EC 3.4.14.5
Class: Peptidase
Synonyms: Dipeptidyl peptidase-like protein 9; Dipeptidyl peptidase IX; Dipeptidyl peptidase IV-related protein 2; DPRP2; DPRP-2; DPP IX; DPLP9; DP9
Gene: DPP9
Target: Dipeptidyl peptidase 9 (DPP-9)
